Holoprosencephaly
Homo sapiens, Enrichr library Rare Diseases AutoRIF ARCHS4 Predictions

Set type: genes associated with a disease
Resource: https://amp.pharm.mssm.edu/geneshot/

Genes (200):
FAM171A1, WSCD1, FZD2, ALDH7A1, TTYH3, PTPRG, MFAP2, CBX2, FBN3, ENAH, CDC42BPB, OTX2, FRAS1, RCN1, TUBB, CHD7, MYEF2, SMO, SMARCC1, MARCKSL1, ZNF618, HMGA2, AUTS2, ITSN1, ZFTA,
CECR2, MEGF8, NXN, ACVR2B, SFRP1, YAP1, CDON, HNRNPA1, ACSS3, PTMS, DPYSL4, ZCCHC14, MAGED4B, CDH2, GPT2, SH3PXD2B, PLXNA1, B4GALNT4, BCL9, TENM3, MEIS3, GLDC, ZIC1, RND2, SEPTIN2,
SH3BP4, SLIT2, CACHD1, ABL1, IGLON5, ZBTB12, MACROH2A2, MPDZ, PTPN13, TRIM24, COL4A6, PCGF2, SDK1, GLI2, KIF1B, COL26A1, COL2A1, HNRNPA0, SSBP3, CD276, TPBG, AJUBA, FGFR1, ZNF462, IGF2BP2,
IGDCC3, HS6ST1, SOX12, IGF2BP3, ZFHX4, PRRC2B, CRB2, SKIDA1, ROBO1, NAV2, MID1, DLG5, FGD1, TCF7L1, ADAMTS7, LRP6, SOX2, DCHS1, PARD3, VANGL2, IPO5, TRIM71, PLEKHG4B, SHROOM3, GPC6,
SALL1, BOC, AFDN, FZD7, SP8, LRRN1, UBFD1, SOX1, COL4A5, CBX1, SEMA6A, SMARCA4, PTK7, SMARCA1, CSNK1E, ZIC3, CNN3, FAM171A2, ZIC5, MYH10, NYNRIN, QKI, IL17RD, EFS, FKBP10,
SALL2, NIPSNAP1, ARVCF, PLEKHA8, ADGRL1, ADGRA3, POU3F3, SLC16A1, CNTFR, NINL, EXTL3, TSPAN11, TMEM47, PTPRS, ZNF521, FERMT2, TMEFF1, ZNF423, DBN1, PLXNB1, TBC1D16, FZD3, ZNF219, USP22, RCN2,
IGFBP2, ZIC2, IGF2BP1, HIP1, LLGL1, WLS, NLGN2, LIN28A, FBXL7, DDR1, DAG1, WWC2, PRTG, TET1, TLE1, RCOR2, SOX21, NFATC4, NES, DENND2B, AGAP1, ADGRL2, TEAD2, YWHAE, GLI3,
NUCKS1, SERPINH1, UBTD2, MEX3A, CACNG7, TMEM98, OBSL1, TSPAN6, NR2F1, MAGI1, ZNF532, LGR4, DPYSL3, TNRC6A, NT5DC2, TEAD1, ASAP3, WASF3, MEX3D, GPC4, LOC102724560, NEO1, SDK2, ZMYM3, MDK
